# Granulosa cell tumor of the ovary

Organism: Homo sapiens
Source: Enrichr library Rare Diseases AutoRIF ARCHS4 Predictions
Set type: genes associated with a disease
Resource: https://amp.pharm.mssm.edu/geneshot/

Genes (200):
RP11-958N24.1, PTK7, OSBP, SURF4, KDM5C, TAOK2, HDGF, SND1, SLC4A2, INPPL1, OSMR, SDF4, NIBAN2, UBE2Z, KIF1C, RANGAP1, CENPB, UBE3C, NHSL3, MYO1B, CARM1, SELENON, NDST1, P4HB, FKBP10,
PIEZO1, ZDHHC5, DVL3, SLC7A1, LZTS2, KHSRP, GCN1, PRRC2A, LRP5, NPLOC4, SUPT6H, HS6ST1, RAB11FIP5, TM9SF4, FLNB, MYOF, FAM168B, PRPF19, TMEM63B, TRIO, APP, LONP1, INCENP, PLCB3, CALR,
CHPF2, TJP2, PTPN11, TPM4, ARFGAP1, GBF1, HYOU1, PCNX3, GALNT2, LMNA, TM9SF3, ATXN2L, LRRC59, CLUH, MPRIP, CTNND1, LAMC1, GTF3C1, PLXNB2, PSMD3, AKT1, BCL9L, GANAB, ABCC1, CEP170B,
ATRN, EEF2, ANKRD52, ACIN1, HDLBP, SACK1H, DAG1, PIP5K1A, CTNNA1, FBXL19, INF2, CDC42EP1, EIF3B, MYO1C, RAI1, GPC1, RRBP1, SEC16A, HUWE1, TMEM214, RUSF1, POFUT1, FLNA, ERGIC1, BAG6,
AKT1S1, SH3PXD2A, PTPRK, RAD23B, CNOT12, DAB2IP, SEPTIN9, TBC1D9B, SCAF1, TRIM28, SRCAP, NOMO1, DDB1, DLST, POLR2A, SBF1, MLEC, SEC61A1, SCRIB, LMNB2, CAPNS1, IPO7, TRAF7, ARHGAP35, PTPN23,
EPHB4, NOMO2, LAMB1, BCAR1, SERPINH1, SLC12A4, ATN1, MINK1, CERS2, GATAD2A, EIF4G1, HNRNPL, U2AF2, JUP, UBR4, SREBF2, FUBP3, INTS1, PRR12, FAM120A, PTBP1, ADIPOR2, MOGS, ERF, LARP1,
ITGB5, MGAT4B, SNX33, ACTN4, SZRD1, UPF1, MYH9, TRRAP, KIRREL1, CHPF, HCFC1, SENP3, SDC1, POM121, ZC3H7B, NOP9, SHC1, CAPN1, CCAR2, ABL1, BLTP2, NACC1, PHRF1, GPR107, SLC39A7,
PTPA, HNRNPUL1, PVR, CDC42BPB, ITPR3, AP3D1, PRPF8, ADAM15, TMEM184B, EIF3C, APH1A, STRN4, PRKCSH, CLPTM1, LAMB2, GIPC1, PKM, ACTN1, FLII, NCOR2, MBTPS1, NELFB, NFE2L1, NUMA1, SMG5
